# RELB (RELB proto-oncogene, NF-kB subunit)

Organism: Homo sapiens
Source: ChEA3, ReMap ChIP-seq library
Content: genes near the strongest ChIP-seq peaks of the factor, merged over experiments

Putative targets (1453):
MT-TS1 MT-TD MT-CO2 MT-CO1 MT-TY MT-TK MT-TC MT-ATP8 MT-TN MT-ATP6 MT-TA MT-TW MT-CO3 MT-ND2 MT-TM MT-TQ MT-TI MT-TG MT-ND3 MT-TR MT-ND4L MT-ND1 MT-TL1 MT-ND4 MT-RNR2
MT-TV MT-TH MT-TS2 MT-TL2 MT-ND5 MT-RNR1 MT-TF MT-ND6 MT-TE MT-CYB MT-TT MT-TP BATF3 KCNN1 NEURL3 TNFRSF8 ITPKB-IT1 BATF ITPKB-AS1 TCF3 MIR5684 CCDC124 CFLAR JUNB BCL3
RNU6-777P RARA RNA5SP468 PFN1 IER2 STX10 ENO3 TRAF3 RNU7-45P LINC01775 GADD45B SOCS3 NR4A2 LINC02541 LMNB2 ONECUT2 PLEC ACTB SLC25A11 RNF167 PRDX2 MIR4505 MIR8085 SH2B3 MIR1181
RN7SL236P TNIP1 DEPP1 SKIL MKNK2 RFFL IRF5 CSF2RB CREB1 SPAG7 GRINA LY75-CD302 LY75 PGS1 RN7SL649P GRK2 PIM3 MIR23A MIR6821 MIR27A MIR24-2 MIR6864 CCR7 MIR6865 FMNL1
RNASEH2A DNAJB5-DT DNAJB5 TMEM72-AS1 RASSF4 ANKRD13D BAD LGALS1 MYO1C ARID5A CX3CL1 NSMCE1 AHNAK NANOS3 WWC3 RN7SL385P PDE4A GP1BA BCOR PHF24 RARA-AS1 DOCK10 KCNK4 WNT10A TVP23A
MIR3188 ELF4 JUND TYK2 SPATA24 ILDR1 TNFAIP3 EEF2K XKR4 IL21R HOXC5 MIR615 HOXC4 MIDEAS IGKV2D-40 CDC37 CD44 CCL17 CACNA1G-AS1 PDXP GPR137 STK11 TRAF1 CACNA1G ELL2
NOL12 IKBKB TARBP1 MIR4425 KCTD11 TNFSF9 SBNO2 TAGLN2 SMG9 DLEU2 PIM2 DDIT4-AS1 ICAM1 VSTM2L UBE2Z DDIT4 HIVEP1 PROB1 CD58 TIFA ALPK1 ACAP1 ATXN2L RNU6-1255P DIPK1A
CXCL10 MBD6 TMEM95 TMPRSS13 DDIT3 BAZ2A SH3BP1 ARRDC2 MIR6729 IRF1 APOLD1 ACTA2 RNU6-970P CDKN1B VEZF1 TANK LINC02399 CATSPERZ FAS HAAO IZUMO4 MIR616 LINC01845 TNRC18 BHLHE40-AS1
HOXC8 RNU7-11P UBTF MRPL4 MIR548AC ERI1 MOB3A RN7SL692P MIR1469 RNY4P6 BHLHE40 ZNF784 RELB DUSP2 JAKMIP1 MIR21 JAKMIP1-DT NEURL4 MIR1207 LINC01160 CYTH4 LINC00385 CFLAR-AS1 IQCN CCL22
MIR6747 DMXL2 REL-DT REL MYO1G BTBD2 ARID2 NFKBIA BCL2L10 TBL1XR1 LRRC32 TRIM8 ZFP36L1 TCF7 LINC00384 ANPEP ASAP1-IT2 ASTL MIR6782 ZBTB7B TMEM88 GCSAM ZNF580 AP4E1 ZNF581
WDFY4 RNF32-DT NT5DC4 RNF32 MZB1 PLEKHA1 OTUD5 TMEM243 FBXO36 SRSF1 KDM6B SNAP47-AS1 CLIP2 MIDN TET3 C3orf18 VPS37C MSC CTDSP1 CYB5D1 SNORD59A DAPK1-IT1 RNU6-722P CCDC106 LINC01890
ICAM4 TRIP12 C2CD4D ZNF865 LSM4 LMNA MIR193B MIR365A PKM SSH3 ATP5ME ATP5F1B LINC01353 HEMK1 MIR155 VOPP1 NELFB C10orf55 ODAD1 GAK TMEM175 OR2V2 EMP3 TMSB10 RORC
MEX3A SEMA4A MALAT1 TGFB1 ART3 PLAU MIR26B MYL5 MYEOV ATP5MC1 TMEM123 TRABD2A LRRC26 MIR3621 STAT1 MIR6731 DGUOK-AS1 ABALON RNU6-450P STPG3-AS1 CXCL11 TNFRSF11A MIR193BHG MIR4799 BCL2L1
DNMT1 S1PR2 PPP1R9B DLX2 BTG2-DT DLX2-DT BTG2 DNAJC18 TMEM91 STARD10 VASH2 TMEM210 MIR4322 WDR59 ZNRF1 ICAM5 DHX30 ARAP1 SLC35A2 ESRRA KCNK7 B9D2 MIR661 NAPSA ITPKB
RGS14 CYBA MIR6769B CAMK1D MIR5196 NCF2 FIZ1 IFFO2 LINC02455 MIR6758 PTEN LINC01888 AZIN1 SENP1 KLLN STPG3 BMP10 BEND6 IKBKE-AS1 MAPKAPK3 PFKM DST SNORA9 EHBP1L1 CISH
KCP PDZD2 EEF1G FFAR1 LENEP MIR4476 RN7SKP30 NR2F2-AS1 ZNF524 IL6 WRAP73 ZDHHC19 SLC51A KCNB2 LRP4 FAM167A GLRX5 CDC42EP4 PAPLN SCARNA13 RNU6-1149P GPR19 TP73 MIR567 CIMIP2A
TUBB4B CLOCK KMT2A PAF1 MED29 POGLUT1 MIR155HG CERS4 JADE2 EDDM3A KCNJ5-AS1 LRRC47 TMEM39A CIRBP RNU5B-4P ADORA2A N4BP2L1 LINC00677 SELENOS SIX5 NOL4L TNFAIP2 SP3 MIR181C DM1-AS
ARHGAP22 LINC02498 MAP2K3 MIR181D SNHG10 PECAM1 SNHG15 GGA1 CYP1B1 GPR132 SPMAP2 CHSY1 GRHPR LINC01768 FAM78B FAM89B IL10RA SLC19A1 RNU7-14P CYLD PYURF MAL MAPK11 MIR3181 ATP5F1D
RNA5SP301 GFPT2 GNA12 ADGRE5 RNU6-728P TSC22D4 CXCL9 SORL1 RN7SKP193 RN7SL566P FBXO46 NR2F2 HOXC-AS1 SNX11 MEF2D CEACAM16 IKBKE SLC23A1 GPR55 CXXC5-AS1 SAMD14 BCL6 CXXC5 MAP3K14-AS1 ZFP36
BEST2 SPACDR DMWD RHOF MIR4721 TRIM2 ATG16L2 MIR6738 RARG SLC61A1 ERC2-IT1 PIGY EEF1A1 RNU6-642P QTMAN ANKRD33B-AS1 LINC01089 MEIOSIN ORMDL3 LINC01816 SETD1B U2AF2 EHHADH MAP3K13 ZNRD2
ZNRD2-DT ESPL1 NOD2 DMPK IRF4 MIR129-2 PFKFB3 MCL1 ADAMTSL4-AS1 RN7SL600P TMBIM6 RASSF5 GSDMB ATXN7L3 SPATA20 AIP SLC34A3 LINC01629 TESC-AS1 TESC CBX1 LMAN2 PYCR1 CAVIN3 ATF5
JMJD4 NINJ2 CDC6 SLC49A3 TM7SF3 TRAF4 PMAIP1 RN7SL473P FMNL3 BMP5 SYS1 SYS1-DBNDD2 ALPK2 MVD SNAI3-AS1 FCHSD2 ORAI2 SP110 MIR625 TP53AIP1 IL4I1 EMC2 FCHO1 TUFM NUP62
FFAR3 LINC01841 MILIP PSME1 SH2B1 FGR IL1R1 CD80 MIR4530 MAFG RN7SL165P TBC1D10A NYAP1 SAPCD2 TBC1D10C RAB29 ST3GAL2 RXFP4 DCTN2 CTBP1 EIF3E SLC35H1 LRRC3C CDH22 SMG7
SMG7-AS1 MIRLET7I LINC01465 NFKBID MIR4442 ASXL1 TOP2B RNF224 SETD5 HCST HOXD11 ILK NKIRAS1 SAMD10 PDE5A RRP8 THUMPD3-AS1 CTBP1-DT IGKV1D-39 SMIM14 NR1D2 NUCKS1 GGT6 CBARP PTGR3
DLX1 MIR6505 TEDC1 CRK ANAPC2 SNX20 MIR4692 ZFAS1 SSNA1 USP2 USP2-AS1 LMAN1 LINC01635 LINC01780 ZNF22 TOR4A RN7SL619P CCDC102A RN7SKP78 IRF2BPL ZNFX1 PIEZO1 SNAPC4 IL6ST IER5
PTPRJ-AS1 MSC-AS1 GALNT6 CLIC4 GPS2 IKZF1 CAMTA2 NFKBIE NOC3L CEP135 FBXL18 TRIOBP MYADML2 RTP2 RASGRP4 CCIN HMGB2 LDLRAD4 SNORD12C SNHG26 CNOT12 LPCAT1 LINC01686 PRPF6 MIR7108
HOXC-AS2 ZEB2-AS1 MUC17 MAP3K11 FHOD1 ZNF22-AS1 TMEM220-AS1 FCER2 RN7SL28P METTL21A HOXD12 SLC4A8 MIR4489 MIR3190 UAP1L1 MGST3 PCNX3 RN7SL356P SP140 UBE2I TSHZ1 RNF126 MIR1260B RNU6-487P CYSRT1
HHAT MIIP SNORD93 TMEM220 RN7SL513P GPR156 ZFAT SFR1 MAP3K8 IL4R LINC00339 RHEX ANO6 RAB8A RFTN1 PTP4A2 KIF2A RNA5SP38 MIR6752 TJAP1 STXBP6 PLEKHG2 ALG12 CREB3 TLN1
SKIDA1 MIR4751 MIR3155A SEMA4C PIK3R5 LINC01020 USP24 RMI2 ZNF267 MAML2 RMDN1 THEM5 FITM1 CPNE3 RALB EMC9 RNU6-141P RNA5SP97 THOP1 RN7SL541P MIR766 RAC2 WNT6 MIR6853 SNORD12B
BACC1 LINC02205 ST20 CRELD2 ST20-MTHFS ICAM2 ST20-AS1 PTGER4 MIR4422HG TENM3 RNY1P10 HES4 ISG15 CILK1 MIR921 FSCN1 MIR4756 HOXD10 SLC16A4 SNORD12 MIR4750 MIR195 LINC02579 HRK CBX6
ABHD17C MIR497 MIR4674 FLOT2 NALT1 BCAT2 NFIC FBRS KIF5A RNU6-1113P TYMP SGCA NOTCH1 RNU6-744P OLFML2A ZDHHC18 BBC3 TPX2 GPR25 PLAGL1 RN7SL288P UBALD2 KCNN4 MACF1 MIR497HG
SLC34A1 CFAP45 CRIP1 SUB1 PLCB3 IGSF9 ADPRH RNU6-419P MLLT10 MIR4259 MIR7703 TAF10 MYBBP1A HOXD13 EDN2 CPA6 MIR4439 SCO2 RNF208 RNU1-75P RNU6-626P ST6GALNAC6 CD40 SMARCC1 TNFSF14
SMAD4 BMF-AS1 AP3D1 TBXT WWC1 CBLC LINC02325 MIR378D1 ATN1 BCAS1 DAB2IP LINC00887 MICOS10 NBL1 PMPCA ENTR1 DOT1L MICOS10-NBL1 RNASEK-C17orf49 HOXC9 TP53BP2 RNU6-964P NR6A1 ATP2B4 NFKB2
SGTA ATOH8 RNASEK LINC02068 ALOX12-AS1 TNN LINC02900 FOXN1 RFC2 RNU1-150P MAFA ADGRG5 ST3GAL1 CIMAP1B SNAP47 ANKRD33B PLXNA1 NACC1 ENTPD2 EMX1 IL22 RNU7-96P BCL6B FLAD1 EVX2
LURAP1L-AS1 C5orf15 GLIPR2 LINC02288 ATAD1 ITGB7 RYR1 GRIN1 RNF213 NCK2 CEP15 SDC4 TLCD1 PIK3CD-AS2 HSH2D STEAP1B TMEM151B KCND1 CYREN MYH9 DPH1 UNC119 EN2 UBASH3A RNF31
RNU6-1238P NOL4L-DT GASAL1 FAM53B-AS1 RIGI SPATC1 CCL1 ARHGAP26-IT1 CIDEC LINC01554 B4GALT5 MIR4690 SIPA1 FKBP10 COX20 RELA SEMA7A HERC4 P3H4 ZFTA SLC35B2 PDLIM4 DEK MYB RN7SL574P
HOXB9 LINC02574 TRMT1 VRK2 ISX IL33R DUSP22 MIR422A INPP5K BSN-AS1 IL18R1 POU3F1 STPG4 FOSL1 FIBP CCDC85B PITPNA-AS1 TYROBP PRR14 LHX2 PSME2 BLK SLAMF1 ZNF678 EDDM3B
MIR5588 TSPAN14 MAGEB1 CBFA2T3 ZBTB17 ZBTB32 MAPK12 SMAD7 IL17C RN7SL783P TRAF2 PARP10 ZEB2 EXOC3L4 CARNS1 TRIP10 ADRA2B NFATC1 TMEM134 MMP9 HOXB-AS4 MIR548T CBX4 MED15 KLHL22
PIGV RNU6-638P MAN1B1-DT GPBAR1 SLC11A1 TSPAN3 GPR108 KLHL6-AS1 MAN1B1 MIR1976 DHRS13 SLC12A5-AS1 SLC12A5 STEAP3 POLR2I CDC14A DLGAP1-AS1 APOBEC3H P2RX4 PIK3CD-AS1 NOP14-AS1 NPDC1 MIR17HG TMTC2 SLC75A1
GZMK TSPAN33 TIPE1 RNF157 SLC9A5 LINC00604 SIRT7 CSK KMT2B MIR4479 RNU6-23P MIR612 TPRN RAN MIR6791 RAB25 AGBL3 RRAS ESM1 VIL1 DENND4B STAMBP MAGEB4 MAP2K1 C18orf15
TMEM203 NDOR1 NEK8 AVPR2 TIPIN RTN4RL1 GATAD2B ODF1 YPEL1 TBCB SEPTIN10 FLNA EMD RPL10 BCL11A CIRBP-AS1 SPP2 COL4A2-AS2 SOWAHC MED21 THTPA TMEM185B PIK3CD MIR17 MIR4422
GPHN BCKDHA ZFHX2 MIR18A EXOSC5 MCOLN2 MIR19A RN7SL198P CRTC2 MIR20A EPB41 MIR19B1 MAILR NDUFV1-DT NDUFV1 MIR92A1 SMAD6 WNT10B MIR196A2 SLC22A4 GSTP1 RNA5SP77 MIR196A1 ANXA6 RN7SL39P
KCNMA1-AS2 SMARCA4 SCAF1 RNU6-951P ENO2 IL1R2 ST7-AS1 MGARP RN7SL679P KRTAP10-12 NAA15 ST7-OT4 CHIT1 ZNF512B TCEA2 EPS15 RNU6-1077P PGPEP1 RNU6-121P ANKLE2 SOX18 AGRN SYTL3 EN1 LINC01956
CREM ARHGAP31 CD93 FBXO36-IT1 JAGN1 RGS16 RNU4-41P KHDC4 FAM163B KDM1B POLD1 ST7 CARM1 PSMA6 PIK3R3 FUT7 SRGAP1 MIR4647 AAMP CCL2 PNKD PTK6 C12orf57 RNU7-1 PTPN6
WWC3-AS1 PKIA PRSS46P RNU7-29P HOXB8 TPMT RN7SL735P PRR11 HOXB7 NDUFC1 TUBB4A KRTAP12-1 RNU6-380P PLA1A SKA2 P4HA2 RUNX3 TRPV3 CLN3 MIR4513 LTBP4 RNU6-940P MIR3175 BIRC2 NOP53
F2RL1 SNX2 SNORA70 ZNF318 AFAP1 IL27 HOXC6 APOBR PSMA2 MAP3K5 ZNF710 CHD3 SMTNL2 PPP1R14B MRPL32 CFAP418 RN7SL98P C11orf68 RN7SL306P GIT2 RNU7-164P DRAP1 PLXNB2 MAPK3 STX4
CCDC167 HYLS1 INHBE PGD KCNC3 RNU6-1201P SUN2 NAA38 ZNF668 DNAL4 CELSR1 TPP1 BTBD16 OVCA2 ZNF646 COA1 ATXN1 RNU6-993P MIR3174 DDX39A DYNLT1 CD70 CCNE1 SNORD4B RNA5SP248
RN7SL402P MAML1 SYNGR2 PPP1CA TOM1L1 RBM38 MIR6075 MIR6737 SNORD42A MIR4540 WNT1 PRSS45P POU2AF1 DNAI3 MIR301A PLA2G2F SUOX MIR4669 FSTL3 NINJ1 MIR4782 RNU6-239P MTHFS CHD2 CACTIN
PUS3 DDX25 TBCA OVOL3 BMF GLI1 PCDH8 RRAGD GDPGP1 EPN3 RN7SL254P TRIM34 TICAM2 MIR34AHG LAMTOR2 HYOU1 MIR1228 TBXAS1 MIR4270 KLHL6 RN7SL764P SBF2-AS1 SERINC3 ARF3 TUBA3C
SNRPA1 JADE3 TULP2 ETFB OST4 CIB1 SNORD4A ANKRD39 RNU7-77P CTSW NOTUM IGF2R PTPRJ FCGR2A AGPAT3 SSRP1 PIGS PAOX CLDND2 LINC01359 ANKRD23 ABCA2 NOCT RAB8B MYF6
FBXO9 LINC00880 UBQLN4 PEX5L-AS1 LRP1-AS PPP6R2 SDR42E2 ACIN1 C14orf119 PIK3R1 GPR137B HIPK2 CDS2 AP1G2 B4GALNT4 MIR4257 IKZF4 PCNA MYCL RMP64 ADAR LINC02048 F10 LINGO4 RN7SL110P
PRMT1 NEK6 SIM1 MMD RPUSD3 MIR4258 XPO5 INPP5E MIR3198-2 AKT1S1 ACOT4 POLH GGACT MIR6513 FNBP1 IL17RE PNKP KANK2 LINC02219 GNA15 ZIC2 IFIH1 DDR2 ZNF292 LINC02520
AGK NFKBIZ GCA TIMMDC1 RNA5SP19 RAB9A GOLGA7B RAB5B CDK6 GDPD3 PPIF ARPC2 PLAT ANKRD13A NEMP1 CD86 FAM237A F7 LINC02908 NUCB1 HEXB FARSA SYCE2 MIR5695 FARSA-AS1
CKAP2L SLC9A2 SOCS1 RNU7-62P ZNF598 RNU6-366P CLASRP CCSAP NPW NRARP MIR132 CLNK RNU2-33P AQP10 NKG7 SYNPO KCNJ5 PMEL MIR212 GOLGA7B-DT FLVCR2 TNK1 NUDT8 MIR200CHG PPP1R15A
STK10 E2F3-IT1 MCM3 SYT1 CDC42EP2 RNU6-43P NDUFB7 EIF5A TNPO3 HDIP1 SPATA2 NAB2 SPPL2A MIR4638 SLC37A4 MIR4287 RHOG RNA5SP383 CKS1B TBC1D17 DENND4A DDA1 EMILIN1 TRIM6-TRIM34 SAP30L
TRIM41 LINC02298 SAP30L-AS1 NRSN1 LINC00396 HOXD9 ALDOC PARD6B ST8SIA6 SNF8 ECHS1 CALR RCBTB1 MIR2278 SNORD42B SHC1 ABHD8 PHF21A C2CD4C MIR200C RAB5IF LINC01823 MIR548O C3 SEC16A
C9orf163 CCDC97 LINC01993 KCTD4 MIR6732 TMEM102 FGF11 LTBP3 RN7SL280P DAP C6orf62 PDCD1LG2 CUX2 NR1H2 INAVA MIR3691 LINC01843 RN7SL219P HDGF MRPL24 ISG20L2 METTL25B PRCC PRR12 LINC01354
MIR7846 RN7SL390P TRIM6 TNFRSF1B LINC01342 DFFA USP7 ANG F10-AS1 BZW1 RNASE4 RNU6-891P TMPRSS3 TERB2 RNU6-1332P BACH1 RN7SL78P PEX14 P2RX3 ENC1 CCL13 RNU6-474P LIME1 MIR141 MIR3944
SLC39A14 CDC42SE2 FSIP1
